# gynoecium development

Organism: Arabidopsis thaliana
Source: Gene Ontology annotations
Aspect: biological process
Evidence codes: IGI genetic interaction; IMP mutant phenotype

The process whose specific outcome is the progression of the gynoecium over time, from its formation to the mature structure. The gynoecium is the collective name for the carpels of a flower.

Genes annotated directly (20):
- TAA1 (uncharacterized protein): acts upstream of or within, IGI with TAR2 PMID:18394997
- CSI1 (binding protein): involved in, IMP PMID:22427339
- SEU (SEUSS transcriptional co-regulator): acts upstream of or within, IMP PMID:20007451
- SLK1 (SEUSS-like 1): acts upstream of or within, IMP PMID:20007451
- XIK (myosin family protein with Dil): acts upstream of or within, IGI with MYA1, MYA2 PMID:22672737
- HAT1 (Homeobox-leucine zipper protein 4 (HB-4) / HD-ZIP protein): acts upstream of or within, IGI with CRC PMID:22409594
- STV1 (Ribosomal protein L24e family protein): acts upstream of or within, IMP PMID:16227452
- SLK2 (SEUSS-like 2): acts upstream of or within, IMP PMID:20007451
- MYA2 (myosin 2): acts upstream of or within, IGI with MYA1, XIK PMID:22672737
- QKY (C2 calcium/lipid-binding plant phosphoribosyltransferase family protein): acts upstream of or within, IMP PMID:24173806
- SCI1 (splicing regulatory glutamine/lysine-rich-like protein): acts upstream of or within, IMP PMID:25443839
- MYA1 (myosin 1): acts upstream of or within, IGI with XIK, MYA2 PMID:22672737
- RDR6 (RNA-dependent RNA polymerase 6): acts upstream of or within, IMP PMID:19767457
- HEC1 (basic helix-loop-helix (bHLH) DNA-binding superfamily protein): acts upstream of or within, IGI with HEC2, HEC3 PMID:26293302
- HEC2 (basic helix-loop-helix (bHLH) DNA-binding superfamily protein): acts upstream of or within, IGI with HEC2, HEC3 PMID:26293302
- HEC3 (basic helix-loop-helix (bHLH) DNA-binding superfamily protein): acts upstream of or within, IGI with HEC2, HEC1 PMID:26293302
- PEP (RNA-binding KH domain-containing protein): acts upstream of or within, IMP PMID:16356489
- TAR2 (tryptophan aminotransferase related 2): acts upstream of or within, IGI with TAA1 PMID:18394997
- ABCB11 (P-glycoprotein 11): acts upstream of or within, IMP PMID:35528937
- TCP15 (TCP family transcription factor): acts upstream of or within, IGI with TCP14 PMID:26303297

Further genes annotated to more specific terms (80):
CLL2, AP2, CWINV2, TT16, ARF2, CYP94B3, NUB, SIZ1, BEL1, AG, SPT, AT3G10910, SAP130a, NAM, SAP130b, SRS, PHB, MIF2, SEP1, CYP71, MGP3, AT5G10310, MPK6, NTT, PHV,
EMB2757, GIK, ERS, NS1, SHP2, DA1, SHP1, NGA4, ATS, OVA1, HLL, KAN, OVA5, STM, NGA3, MPK3, INO, GOA, CHAL, CRC, SDG2, APC4, OVA4, EMB2771, KNAT2,
ERL1, OVA6, AT2G22370, STK, BZR1, OVA9, AT4G35080, PFS2, KAN2, FOLK, CDKC2, SEP2, UCN, MYB56, IND, AT2G41670, ERL2, SEP4, AGL13, SUB, NAC2, cwINV4, DL1, ATHB-15, AT2G16800,
NGA1, OVA2, SEP3, CLL1, AGO9

Identifier: GO:0048467
Synonyms: pistil development
Parent terms: is a floral whorl development
Child terms with annotated genes: transmitting tissue development (5); carpel development (85)
